Organism: Xenopus laevis
Source: Gene Ontology annotations
Aspect: biological process
Evidence codes: IMP mutant phenotype

Genes annotated directly (1):
- foxi1.L (forkhead box I1 L homeolog): acts upstream of or within, IMP PMID:17229765

GO term: epidermal cell fate specification
The process in which a cell becomes capable of differentiating autonomously into an epidermal cell in an environment that is neutral with respect to the developmental pathway; upon specification, the cell fate can be reversed.
Identifier: GO:0009957
Parent terms: is a cell fate specification; part of epidermal cell differentiation
